Organism: Homo sapiens
Source: Alliance of Genome Resources disease annotations
Further genes annotated only to more specific terms: 480
Evidence codes: IEA electronic annotation

Associated genes (54):
- APC (APC regulator of Wnt signaling pathway): implicated via orthology, IEA based on Apc (Dme), Apc2 (Dme)
- APC2 (APC regulator of Wnt signaling pathway 2): implicated via orthology, IEA based on Apc (Dme), Apc2 (Dme)
- BLK (BLK proto-oncogene, Src family tyrosine kinase): implicated via orthology, IEA based on Src42A (Dme)
- EGFR (epidermal growth factor receptor): implicated via orthology, IEA based on Egfr (Dme)
- EMC1 (ER membrane protein complex subunit 1): implicated via orthology, IEA based on EMC1 (Dme)
- EMC3 (ER membrane protein complex subunit 3): implicated via orthology, IEA based on EMC3 (Dme)
- ERBB2 (erb-b2 receptor tyrosine kinase 2): implicated via orthology, IEA based on Egfr (Dme)
- ERBB3 (erb-b2 receptor tyrosine kinase 3): implicated via orthology, IEA based on Egfr (Dme)
- ERBB4 (erb-b2 receptor tyrosine kinase 4): implicated via orthology, IEA based on Egfr (Dme)
- FGR (FGR proto-oncogene, Src family tyrosine kinase): implicated via orthology, IEA based on Src42A (Dme)
- FRK (fyn related Src family tyrosine kinase): implicated via orthology, IEA based on Src42A (Dme)
- FYN (FYN proto-oncogene, Src family tyrosine kinase): implicated via orthology, IEA based on Src42A (Dme)
- HCK (HCK proto-oncogene, Src family tyrosine kinase): implicated via orthology, IEA based on Src42A (Dme)
- HRAS (HRas proto-oncogene, GTPase): implicated via orthology, IEA based on Ras85D (Dme)
- ITGB1 (integrin subunit beta 1): implicated via orthology, IEA based on mys (Dme)
- ITGB2 (integrin subunit beta 2): implicated via orthology, IEA based on mys (Dme)
- ITGB3 (integrin subunit beta 3): implicated via orthology, IEA based on mys (Dme)
- ITGB5 (integrin subunit beta 5): implicated via orthology, IEA based on mys (Dme)
- ITGB6 (integrin subunit beta 6): implicated via orthology, IEA based on mys (Dme)
- ITGB7 (integrin subunit beta 7): implicated via orthology, IEA based on mys (Dme)
- KRAS (KRas proto-oncogene, GTPase): implicated via orthology, IEA based on Ras85D (Dme)
- LCK (LCK proto-oncogene, Src family tyrosine kinase): implicated via orthology, IEA based on Src42A (Dme), Src64B (Dme)
- LYN (LYN proto-oncogene, Src family tyrosine kinase): implicated via orthology, IEA based on Src42A (Dme)
- MPC1 (mitochondrial pyruvate carrier 1): implicated via orthology, IEA based on Mpc1 (Dme)
- MPC2 (mitochondrial pyruvate carrier 2): implicated via orthology, IEA based on Mpc2a (Dme)
- MRE11 (MRE11 double strand break repair nuclease): implicated via orthology, IEA based on MRE11 (Sce)
- NEURL1 (neuralized E3 ubiquitin protein ligase 1): implicated via orthology, IEA based on neur (Dme)
- NEURL1B (neuralized E3 ubiquitin protein ligase 1B): implicated via orthology, IEA based on neur (Dme)
- NEURL3 (neuralized E3 ubiquitin protein ligase 3): implicated via orthology, IEA based on neur (Dme)
- NOTCH1 (notch receptor 1): implicated via orthology, IEA based on N (Dme)
- NOTCH2 (notch receptor 2): implicated via orthology, IEA based on N (Dme)
- NOTCH2NLB (notch 2 N-terminal like B): implicated via orthology, IEA based on N (Dme)
- NOTCH2NLR (notch 2 N-terminal like R): implicated via orthology, IEA based on N (Dme)
- NOTCH3 (notch receptor 3): implicated via orthology, IEA based on N (Dme)
- NRAS (NRAS proto-oncogene, GTPase): implicated via orthology, IEA based on Ras85D (Dme)
- PTEN (phosphatase and tensin homolog): implicated via orthology, IEA based on Pten (Dme)
- PTK6 (protein tyrosine kinase 6): implicated via orthology, IEA based on Src42A (Dme)
- PTPN1 (protein tyrosine phosphatase non-receptor type 1): implicated via orthology, IEA based on Ptp61F (Dme)
- PTPN2 (protein tyrosine phosphatase non-receptor type 2): implicated via orthology, IEA based on Ptp61F (Dme)
- RAB11A (RAB11A, member RAS oncogene family): implicated via orthology, IEA based on Rab11 (Dme)
- RAB11B (RAB11B, member RAS oncogene family): implicated via orthology, IEA based on Rab11 (Dme)
- SMAD1 (SMAD family member 1): implicated via orthology, IEA based on Mad (Dme)
- SMAD4 (SMAD family member 4): implicated via orthology, IEA based on Med (Dme)
- SMAD5 (SMAD family member 5): implicated via orthology, IEA based on Mad (Dme)
- SMAD9 (SMAD family member 9): implicated via orthology, IEA based on Mad (Dme)
- SOX14 (SRY-box transcription factor 14): implicated via orthology, IEA based on Sox21a (Dme)
- SOX7 (SRY-box transcription factor 7): implicated via orthology, IEA based on Sox21a (Dme)
- SRC (SRC proto-oncogene, non-receptor tyrosine kinase): implicated via orthology, IEA based on Src42A (Dme)
- TP53 (tumor protein p53): implicated via orthology, IEA based on p53 (Dme)
- TP63 (tumor protein p63): implicated via orthology, IEA based on p53 (Dme)
- TP73 (tumor protein p73): implicated via orthology, IEA based on p53 (Dme)
- WWTR1 (WW domain containing transcription regulator 1): implicated via orthology, IEA based on yki (Dme)
- YAP1 (Yes1 associated transcriptional regulator): implicated via orthology, IEA based on yki (Dme)
- YES1 (YES proto-oncogene 1, Src family tyrosine kinase): implicated via orthology, IEA based on Src42A (Dme)

Disease: intestinal cancer
A gastrointestinal system cancer that is located in the intestine.
Identifier: DOID:10155
Synonyms: intestinal cancers; intestines cancer; malignant intestinal tumors; malignant neoplasm of intestine
Parent terms: is a gastrointestinal system cancer; is a Intestinal Neoplasms
Child terms with annotated genes: small intestine cancer (13); large intestine cancer (501)
